# Type 1 plasminogen deficiency

Organism: Homo sapiens
Source: Enrichr library Rare Diseases GeneRIF Gene Lists
Set type: genes associated with a disease
Resource: https://www.ncbi.nlm.nih.gov/gene/about-generif

Genes (49):
- ILK (integrin linked kinase)
- PPARA (peroxisome proliferator activated receptor alpha)
- PLAU (plasminogen activator, urokinase)
- ADAMTS13 (ADAM metallopeptidase with thrombospondin type 1 motif 13)
- MIR520C (microRNA 520c)
- FASLG (Fas ligand)
- MTHFR (methylenetetrahydrofolate reductase)
- PLAT (plasminogen activator, tissue type)
- SPP1 (secreted phosphoprotein 1)
- SCARB1 (scavenger receptor class B member 1)
- XIAP (X-linked inhibitor of apoptosis)
- FYN (FYN proto-oncogene, Src family tyrosine kinase)
- C10orf55 (chromosome 10 putative open reading frame 55)
- SERPINE2 (serpin family E member 2)
- LRP1 (LDL receptor related protein 1)
- SERPINI1 (serpin family I member 1)
- ANXA2 (annexin A2)
- PPARG (peroxisome proliferator activated receptor gamma)
- ATM (ATM serine/threonine kinase)
- TSLP (thymic stromal lymphopoietin)
- FBLN5 (fibulin 5)
- PLG (plasminogen)
- ITGB1 (integrin subunit beta 1)
- MIR373 (microRNA 373)
- PON2 (paraoxonase 2)
- MYOCD (myocardin)
- VCAM1 (vascular cell adhesion molecule 1)
- TGFBI (transforming growth factor beta induced)
- TF (transferrin)
- CBS (cystathionine beta-synthase)
- F2 (coagulation factor II, thrombin)
- SERPING1 (serpin family G member 1)
- GLP1R (glucagon like peptide 1 receptor)
- SERPINB2 (serpin family B member 2)
- F3 (coagulation factor III, tissue factor)
- SERPINE1 (serpin family E member 1)
- F5 (coagulation factor V)
- SIRT6 (sirtuin 6)
- TGFB1 (transforming growth factor beta 1)
- LASP1 (LIM and SH3 protein 1)
- BMP6 (bone morphogenetic protein 6)
- CACNA1C (calcium voltage-gated channel subunit alpha1 C)
- RIPK2 (receptor interacting serine/threonine kinase 2)
- TGFBR2 (transforming growth factor beta receptor 2)
- MMP13 (matrix metallopeptidase 13)
- NFKB1 (nuclear factor kappa B subunit 1)
- SNW1 (SNW domain containing 1)
- SPHK2 (sphingosine kinase 2)
- PLAUR (plasminogen activator, urokinase receptor)
